Organism: Xenopus tropicalis
Source: Gene Ontology annotations
Aspect: biological process
Evidence codes: IBA biological aspect of ancestor

Genes annotated directly (3):
- psen2 (presenilin 2): involved in, IBA
- aph1a (aph-1 homolog A, gamma secretase subunit): involved in, IBA
- psen1 (presenilin 1): involved in, IBA

GO term: amyloid-beta formation
The generation of amyloid-beta by cleavage of the amyloid precursor protein (APP).
Identifier: GO:0034205
Synonyms: beta-amyloid formation; beta-amyloid polypeptide formation from amyloid precursor protein; beta-amyloid polypeptide formation from APP
Parent terms: is a amyloid precursor protein catabolic process; is a amyloid-beta metabolic process
